Organism: Homo sapiens
Source: Harmonizome dataset Klijn et al., Nat. Biotechnol., 2015 Cell Line Gene Expression Profiles
Set type: cell line
Association: gene-cell line associations by differential expression of gene across cell lines
Measurement: gene expression by RNA-seq

High expression (951):
ADSS1, CP, DCST2, ARPIN, ETFA, ITPRIPL2, GCLM, HPS3, ELAPOR1, GSEC, DNAJA3, LTAP1, SMARCA1, LOC100128077, HMGB3, GRAMD1C, RDH10, ASPH, UBN1, LPGAT1, SUCLG2, BOLA1, ALDH6A1, PTP4A1, TRIQK,
CTSL, SPA17, TMEM135, IDI2-AS1, UBR1, INTS3, LGALS8-AS1, LGALS8, IDI1, RND1, CPD, WDR31, AHCYL1, SLC30A7, TMC5, RABL3, SNX27, ARNT2, FAM107B, UBALD1, OPN3, YIPF6, OAT, ALG14, PRKAB1,
CUL5, ALDH3B1, LOC100507501, AQP3, ZNF500, GABPB2, CARD14, BBOF1, SMIM22, CPE, DICER1-AS1, GLYR1, NQO1, KMO, NDUFV2, CPS1, PAM16, FOXO4, DENND11, OVGP1, MRPL36, ATF1, LINC00963, GOLGA5, CHP1,
GAREM1, NR4A2, BTBD8, NMB, PHKB, FURIN, CCNP, LYSMD1, CNIH1, CLVS1, TXNRD1, LONP2, RAP1GAP, TBL1X, VSIG10L, CMTM4, GOLM2, DCST1, DRAM2, S100A14, APH1A, PTGR2, LOC100287290, AGFG1, ZNF687,
TSPAN7, NDUFS6, GOLPH3L, IFT81, GPD2, C1orf56, AKR1C3, LIMCH1, SMOX, LOC728730, RPRD2, ADAM15, SLC39A1, PIGF, PDK3, PDE8A, CHML, TM9SF3, SCAMP1, AVPI1, TMED10, TDRKH, TARS2, CHD1L, SPTSSA,
CEPT1, ABHD17C, IMMP2L, OLMALINC, SNAPIN, ELL2, PTGS1, VPS45, ITFG1, PDE4D, PTGES, UBAP1, NPR1, NR3C1, PGD, KNDC1, NPTN, OAZ3, FEM1B, PTS, LDLRAD1, SULT1A2, GRAMD2A, IFT80, SLC44A1,
KIAA0319, TENT4B, RARRES1, MSMO1, STAM2, ANP32E, CEP20, CLCC1, FBXW2, POLB, LINC00467, EGF, SLC39A9, PIAS3, WDR5B, CASP9, PDIA3P1, ZFYVE19, MRPL9, RNF19A, ZMYND11, SIK1, FAM177A1, ARSD, DBT,
ZNF710, SELENOF, CHTOP, ACTR6, SMCO4, LOC100132240, ABCC2, STN1, N4BP3, LTA4H, TMEM123, NRIP1, GRAMD1B, CTSC, RICTOR, UGDH, JTB, NAMPT, SPG21, PC, PHKA1, PRRC1, NIPAL2, TACC2, CHMP5,
ZFAND5, ZBTB7B, HYLS1, PELI2, IQCH, PLD1, CEP126, MRPS28, LOC100287896, PAPOLA, HOMER1, RHOV, GREP1, TMEM45B, ECT2, RNF24, PRKAA1, COA6, LGR4, ZFAND6, ACSL3, PANX2, TMEM167B, SLC33A1, FSIP1,
SHTN1, PANK3, SLC25A43, AP1G1, USP3, XRRA1, ZNF592, HHIPL2, EYS, NMRAL1, GPSM2, CRTC3, ERI2, ME1, AHR, DHTKD1, USP3-AS1, GSTZ1, ANAPC16, RIDA, MINDY1, ATG14, DTWD1, TCP11L2, TANK,
CSGALNACT1, PDCD6, CAPZA1, CD14, MEGF9, OIP5-AS1, MGRN1, GMFB, CFAP126, ABCC3, ATP7A, DENND2D, ARPIN-AP3S2, HTATIP2, ST3GAL3, TTC8, AK7, KCTD6, GATAD2B, NUBPL, LOC100506476, EMC2, PSME3IP1, UQCRC2, CFAP263,
GSTM1, PDLIM5, FMO5, OTUD6B-AS1, OAS1, CNST, IFT27, ZNF148, ZDHHC11, SIAE, SLC50A1, PRUNE1, GOLM1, ERCC4, EDARADD, LRP5, NLN, CDC42SE1, DNAJC27-AS1, SMIM14, LOC100505666, TRIP11, PACS1, LOC283038, PPA2,
ENSA, GAA, ILF2, KCNMB4, ARHGAP26, KLHL3, ABCD3, GGPS1, DNAH5, ALG1, STAU2, MAGI3, MAN1A2, UBXN4, OCRL, ARNT, HGD, ARIH1, NFYB, FLJ37035, UBA5, SCOC, ATOSA, PTER, DNAAF8,
PLCH1, LOC374443, WDR20, CERS2, CABYR, CDKN3, SLC16A13, ICE2, AGL, KICS2, ABCC6, LOC100507670, SLK, RSBN1, PTPRM, YIPF4, ABCG2, SPATA32, SLC6A6, EFNA5, S100A16, RAPH1, CREB3L4, AFTPH, COPB2,
ACADSB, UNC50, VPS72, NEK11, CA12, KAT6A, PPP2R5C, NCKAP1, CMBL, SRP14-DT, ABHD14B, FECH, ARRB1, G6PD, CYP1B1, TOB1, CDC26, LOC100131347, CREBZF, THAP2, LYSMD3, GSK3B, SH3PXD2B, TSKU, CLTRN,
MID1IP1, SPG11, PKD1L2, PDXDC1, TBL1XR1, WWP1, THSD4, HECTD1, PTGR1, FBXO34, MORF4L2, WWC3, UBE2Q1, CHTF8, PRSS54, HLTF, DRC12, CIAO2A, PSD3, JKAMP, MRTFB, SETDB1, FBXL19-AS1, THNSL1, CLMN,
TMEM187, SNTB2, LITAF, TMEM254, ETAA1, GSKIP, CKS1B, LYRM1, OTUD7B, HAX1, EMP2, SQLE, ADAR, TATDN1, DPP8, RDX, NUMB, LONRF3, CCDC149, PIP5K1A, STXBP3, SYDE2, SUDS3, LOC100288798, TXNRD2,
MAST4, GLCE, TMCC1, PTPN3, CSNK1D, RPGRIP1L, TM4SF1, CPSF2, MORF4L2-AS1, SMAD2, COQ7, DLGAP5, VAPA, ATP5MJ, MT-CO1, GLRX, GOLGB1, EEF2KMT, GDPD3, LOC730081, C11orf65, CINP, TRMT10A, CEP290, SLC30A5,
HNRNPA0, TDP2, LOC642441, ZC3H6, TMEM218, UBAP2L, NAGPA, EPHX1, SKIC3, FRAT2, PKIB, ROGDI, GPR157, MPZL3, PCGF5, ERRFI1, XPNPEP3, STK3, ADGRV1, EPAS1, SLC35A3, RIMOC1, HMMR, PDE4B, RNF213,
COPG1, PAIP2B, IQSEC2, MYO1D, LAPTM4B, HACD2, FZD4, BROX, MCEE, ZBTB6, CDC42BPB, OXLD1, SNX33, ELMO3, CIMAP1B, MGAT4A, GNAI3, ATP1B1, WDR44, CRIPT, INTS8, NIPSNAP2, NDFIP1, RNF115, RUSF1,
GLTP, ZC3H12C, IRF2BP2, REPS2, SRXN1, TTC41P, LOC100294362, HNRNPH2, TTLL13, TRIM45, TBX6, COQ9, DHX32, RAD54B, PPP2R5E, SLC16A5, IQCH-AS1, DIPK1A, MCTP1, ARHGEF12, SPIRE2, SDHA, WASHC5, KRT10-AS1, EFNA1,
TNRC6C, GNPNAT1, DESI2, LACTB2, SLC12A7, XBP1, IREB2, PIPSL, MIA2, STK26, GM2A, SERP1, SLC18A2, RASD1, TMEM65, LDHD, MLH3, FTO, METAP1D, GALNT7, KHNYN, TMED5, CHMP1B, TUG1, BEGAIN,
MCL1, PSMD4, SLC12A2-DT, GALK2, ZBTB38, FAM167A, CTBS, AKTIP, CORO2A, DNAL4, ARCN1, DUSP4, SLC71A1, SIAH1, IFT43, GRIP2, KLHL2, SLC41A2, DCUN1D1, CDNF, IL13RA1, TXNRD3, ALX3, RAB26, KYAT3,
CREG1, IDNK, DCTN6, RAB27B, ABCC11, ACTR10, KTN1, MT-ATP8, FAM227B, TMPRSS6, YY1, AOX2P, TST, HIF1A-AS2, KRT10, ZBTB42, RCOR1, BAG5, PIERCE2, CACNA1I, NUDT16, BAG1, MTFR1, MGST1, JRKL,
MAP7, MTRR, ANKRA2, CDKL1, AP3B1, PNKD, MCCC1, PIR-FIGF, XIAP, UFL1, CEP63, ATP5PB, RAB1A, COX16, PIR, PRKAB2, DLGAP1-AS1, PEX11B, NME7, LRRC23, MBD4, C9orf152, GDPD1, EML5, SLC5A2,
RAB3D, BCDIN3D, OPHN1, SPINT1, CATIP, CNOT11, HEATR1, MT-ATP6, ATP2B1, ALDH3B2, PTGFRN, PCED1B, ADPRHL1, TAB3, RPL36A-HNRNPH2, SLC16A14, FDX1, CCDC57, PSMA5, WWP2, ZCRB1, RFK, NSUN3, STX17, MARF1,
RBL2, IRS2, MRPS21, NMD3, INTS6, TTC33, C5, MRPL3, FUCA1, RAB13, GALNT6, CDK1, LOC100507599, FBXO4, RAB9A, LOC100507577, EXPH5, ZNF281, MAGIX, TRMT13, GPAT2, RBM12B, UBE4A, GK5, DHRS3,
RWDD3, PDCL, CLPTM1L, PRKCH, WDR89, MTDH, ZSCAN31, COX17, RPH3AL, REEP5, DECR1, ST3GAL4, CRNDE, ADSS2, ANGEL1, GHITM, ATP5F1C, SGMS1, TNFSF13, CBX5, UQCRB, SRGAP3, ARFIP1, SLC29A3, TMEM62,
TMEM219, NDUFB6, ZBED8, ACOX2, ERG28, ATP2A2, ZDHHC1, BNIPL, RCCD1, AQP1, ZNHIT6, SCML1, CATSPER1, RNF169, TMX1, UBE2W, PYGO2, H1-0, ARMH1, SLC9D1, DYNLT3, BCL6, PHETA2, YOD1, DPM3,
B4GALT1, ACP6, KLHDC2, RPS6KA5, MTUS1, IER3IP1, RNF135, VANGL1, CELA2B, TMEM254-AS1, PMVK, CAAP1, RTL10, ATP11B, ARHGEF4, HYAL1, CLEC2D, SDHD, ASAH1, HIBADH, TMEM161B-DT, PIGX, SCD, CRADD, ARTN,
POGZ, PDZD8, CLN3, THEM4, TKT, CBX2, GOLGA2, ATP2B1-AS1, LPCAT1, ANAPC13, ABCA12, ATP8A1, ITGB1, APLP2, SP1, FRK, ANGPTL4, SESTD1, CCDC127, MBTPS2, IRX5, SYT12, AP3S2, PFN4, PPP1R13B,
XRN1, ZNF449, SLC39A11, LAMTOR5, PRODH, HIKESHI, ALPK1, PPP1R2, DENND4B, TFB2M, HIF1A, ERLEC1, TMEM39A, ITGB5, KRTCAP3, SLC35F5, COPZ1, TTC32, C1RL, FANK1, MMAB, NXT2, TMED3, SENP8, NDUFB1,
TOMM20, MT1X, ABLIM1, FAM199X, NCOA3, FAM81A, DNAJC17, SMIM19, BTG1, GPX3, C18orf32, IFT74, SQOR, ZRANB3, IMPACT, SNUPN, TPD52, CPEB4, COMMD10, C14orf93, CRTC2, BTBD7, BBS2, DDX6, TMEM267,
SLC11A1, CYP4V2, SPOPL, ERO1B, TPM3, LARP4B, GSTM3, SETD7, MAML3, TFPI, PEX2, IFT122, SPICE1, TMEM186, FRAT1, FES, OSGIN2, ARHGAP42, KRCC1, TRIP13, KIF13B, DPH5, MAPK3, ARL6IP1, NEIL3,
TMED2, MYO5B, CPM, ETS2, R3HDM2, ST3GAL5, TRPS1, IFT70B, SYT15, TNFSF12-TNFSF13, EXD3, KASH5, TARBP1, IPO8, ASB7, CLPX, TENT5C, IARS2, MAL2, COQ5, SMYD3, FADS1, CPNE3, TMSB4X, ARID4B,
SKIL, BTBD1, PRPF3, PPM1A, FBXO45, S100A13, JAKMIP3, PTPN11, CFAP53, SGPP1, CPEB3, RAD51-AS1, SCRN3, TUFT1, TLCD4-RWDD3, OPA1, PROM2, FAHD2CP, BCDIN3D-AS1, IDE, COG7, LOC100652768, NLRX1, SELENOS, PIGO,
MAP4K3, DPY30, MESP1, FCSK, RBM47, TMEM87A, MESD, ACY1, RARG, PAPSS2, ANKRD9, CHCHD1, EIF2A, ARFGEF3, MMD, ERN2, DNASE1, SAR1B, GCH1, SYNJ2BP-COX16, LOC286190, TRIM16L, STARD10, FLAD1, LOC100506870,
PRDX1, HS2ST1, MCU, AMMECR1, MAOA, KCTD3, SIDT2, TSPAN31, TBCE, BCL6B, TMEM182, PPP2R5A, FLVCR2, NRG4, RAB12, NHLRC2, DR1, MAPK15, MARCHF5, GPCPD1, CARNMT1, GALNT4, TIRAP, PIGZ, JADE3,
FRY

Low expression (635):
MIR1909, CEP89, NOSIP, CSNK2B, NXF1, WTIP, H2AC11, KEAP1, ARMC6, ADD3-AS1, EIF3G, FBXL12, TRIM36, TIMM50, ADD3, ALDH16A1, FLCN, LINC00662, PRMT6, ZNF594, DCP1B, MANEAL, ZNF780B, PPM1K, RRP36,
PSMC4, PSMD8, CCZ1B, TRIT1, ZNF714, MIR1226, ABCF1, GPANK1, SNORD51, ADPRS, CRY2, TMCC2, BORCS8, FDX2, PPP2R1A, RANBP3, PRPF31, KDM4A-AS1, ZFTA, SUGP1, RNF25, ELOF1, SF3A3, PRMT1, GPATCH1,
FAU, SNORA68, MIR106B, MED8, NAA40, DDX39A, SOCS1, C19orf47, DPF1, MED26, LOC100130093, PTCH1, ZNF408, AARS2, DGKZ, GADD45GIP1, REXO1, NHEJ1, GUSBP1, OXCT1, HAUS8, SNORA44, LANCL2, RRP1, ZNF805,
LOC100133091, ARID5A, PPP6R1, SPINDOC, SNORD12C, EPS15L1, JMJD4, TIMM22, ZNF404, ARL16, TOE1, PISD, RP9, XRCC1, WDR46, USP6, POLA2, SMIM12, AKAP7, ZNF324, BRD4, NAT14, CCDC86, SLC25A46, MAK,
PPP2R5B, SNORA67, MIR423, ZNF814, ZNF776, GRWD1, PTPRG, EEF1G, MLLT3, THAP8, MRPS30, HSP90AB2P, TRAF3IP2-AS1, MEA1, CTDP1, LOC100507520, DBNL, WDR74, UBE2J2, NDUFS3, TAF6L, ZNF142, DYRK1B, FIZ1, TMEM201,
RRAGC, NAGK, NFKBIE, RORA, ARFGAP2, CRYBB2P1, LOC100506014, GATAD2A, MASP2, ZNF317, WNT4, CPSF7, GPS2, ZNF576, FOCAD, HECTD3, DAXX, LIN37, SNORD20, SNHG20, N4BP2L1, ZNF581, ZNF763, PCLO, CDC37,
BORCS8-MEF2B, TFPT, IGF2BP3, MCOLN1, LOC100506606, WDR4, ZNF197, SNORD35B, ZNF45, SHPK, LOC100129215, CNTLN, COPS3, NFKBIB, ZBTB2, LSM10, ZNF875, MTA2, KRI1, CC2D1B, TAS2R14, ZNF574, FABP5, GTF2H4, DPF2,
ARFRP1, OGG1, PRR3, TRMT44, FYN, UBIAD1, POLR2I, SH3BGRL3, LOC100287497, OTUB1, NECAP2, FRMD8, MED29, ZNF416, KDM4A, SAE1, CLP1, ATG2A, SNORD38A, ELP5, TBC1D13, EHD1, MIR3940, C6orf163, CDC34,
ZNF548, YRDC, SIRT6, GPN2, SNORD4A, PITHD1, CACHD1, PPP1R12C, PI4KAP1, PAF1, RAVER1, UCKL1, APOBEC3F, CTNS, SUPT5H, SAP30BP, ZNF622, SRRM5, SRM, UBA6-DT, NASP, RUVBL2, ZNF680, RELB, MOB2,
ZNF8, PSMC3, BATF3, DPH7, TOMM40, RPL28, NOL9, ATAT1, NFKBID, TJAP1, ERVK3-1, SNORD33, DPH2, LOC493754, IQCC, EIF3K, MRTO4, DTNBP1, SNHG32, ZNF749, TBCB, AKAP19, SDHAF2, SNRPC, U2AF1,
ADRM1, BSDC1, SNRNP40, DHX34, NOC4L, AMBRA1, DLK2, BCS1L, ZNF571-AS1, PEX16, RNF138P1, TMLHE, RPS28, THSD1P1, ZNF428, SRRT, SLC60A2, PTPRN, ZNF490, INTS11, COLGALT2, TRMT1, U2AF1L4, LENG1, MAGOH,
CHERP, GHRL, FBXO10, RPS5, LY6G5B, OSGEP, PPP1R15A, RTEL1, PTGDR2, FAM32A, HOXB7, DNPEP, TCP11L1, TNPO2, DCAF15, MSTO1, QTRT1, SNORA52, HCG18, DHX37, PCDHB10, BGLAP, AP2A1, CDK4, CHID1,
C6orf47, TBR1, PPAN-P2RY11, ZNF431, DPY19L2P2, GSK3A, ZBTB49, WDR83, ZNF561, SNORA3B, SMG5, SLC25A22, CCDC9, DACT3, ZNF442, RADX, PLCG1, COMMD5, NUDC, RTEL1-TNFRSF6B, C1orf216, DTX2P1-UPK3BP1-PMS2P11, SF3A2, TMEM138, LINC01128,
NUP62, BRF2, POU2F2, ZNF266, LOC100288123, BRPF1, NPIPB4, COMMD9, FBXO42, SNORD88B, TUBB, GUSBP15, ZNF506, MIR4750, HCN2, SRF, PCDHB9, STXBP5L, UBXN1, ZNF547, CCNE1, VWCE, LOC284009, PRPF19, NXT1,
PWP2, DDX49, ATP13A1, AIRIM, LRRC47, MSTO2P, ZBTB48, RPL7L1, TTC9C, INTS5, ZCCHC8, CLPTM1, SLC39A3, TWF2, MRPL37, PPP4R4, CDKN2AIP, GEMIN7, PLA2G4C, ZNF17, FBL, KLHL41, CAMK2N2, ZGPAT, TGS1,
PUSL1, NAPA, TIMM10B, PROZ, MED27, TRIM28, RNF126, RRAGA, PLCL2, HAUS6, ANK2, FAT2, MAD1L1, GPNMB, VRK3, MIR1227, CCDC34, ZNF383, MAPK7, RAB29, MAD2L1BP, MRPL2, NAPB, ZNF587, PRPF6,
RFC2, SZRD1, YJU2, MIR943, SLC66A1, DDX56, CIC, NAA10, TRAPPC2B, ABCA11P, DNAJB2, INPP5E, EGFL8, BTNL9, BYSL, LURAP1L, ABCC10, CNOT3, PHRF1, SNORA48, DMAC2, WRAP73, MIPEPP3, TTC4, ZNF224,
ZNF543, ATF3, TRAIP, ZBTB17, POMZP3, KLF12, ITFG2, SGTA, KHSRP, LOC148413, LRFN3, GPR137C, RBM6, LOC100379224, ZNF136, FARSA, SMIM30, MROH7-TTC4, PRH1-PRR4, PPAN, TXNL4A, LPAR6, TYMS, TYMSOS, BEND7,
TOLLIP, CARM1, SNORD35A, NOL7, UCKL1-AS1, LETM1, LINC00294, PRCC, IPO5, CACTIN-AS1, DCHS1, TBX19, HAUS5, SATB1, TBCC, FBXO31, ZNF611, UROD, TUBB2B, GINS2, ARL2-SNX15, ACOX3, P2RY11, TMEM39B, LIG1,
KLHDC3, KIRREL2, GXYLT2, ATF5, LOC100505870, SLX9, CHRNA10, C4orf46, AKIRIN1, PDRG1, HHAT, SLC71A3P, IL12RB2, SNORD55, POLR2J4, ALS2, DAPK3, TUBA1A, ZNF200, PIP5K1C, KTI12, STK40, MRPL49, PRMT2, THAP3,
ERCC2, MAU2, HROB, TTLL7, PDZD4, NUP160, ZNF439, SCAF4, SAC3D1, DPH3, AKAP8L, RUNDC3B, TMEM223, ZIC2, ZSCAN22, WDR81, CYB5R5, NEK4, ZNF791, WDR62, MTCH2, PATL1, KLHL9, MIR4751, LSM7,
PLEKHJ1, RRP8, CHAF1A, TMEM222, GUSBP4, PRKACB, EIF3I, PLAGL2, ACTR8, ZNG1F, LOC100630923, MAP7D3, NCDN, MCM3, RPS15, ZNF599, MPP1, KLC3, TTC21A, SEMA3F-AS1, MYLK2, DMAP1, SMG6, JPH3, FEN1,
STIP1, NRM, ZNF529, TRIM35, FAM50A, HARS1, SLC66A2, APOBEC3D, GNL2, SH2D5, F2R, LYL1, ATP6V0A2, AKAP8, MED25, TM2D2, ERCC1, TIMM29, DPP9-AS1, MAPK8IP1, DDB1, PPIH, WIZ, CD83, CDCA8,
PSMD13, GCAT, GOSR2, NAT10, TMEM43, ZNF513, LUC7L, CDC25A, MRGBP, PDE6B, MRPS6, DOHH, RPL27A, CPNE1, MIR1181, RBFA, TOP1P1, OGFR, NCOA5, SF3A1, MIR22, BORCS7, CNPPD1, EIF3F, CCR10,
SLC29A1, CCDC28B, FAM89B, RNF220, CLSPN, MED16, TMEM150C, MIR3682, ZNF417, SNX15, MAP7D1, KLHL21, ANGPTL6, DUSP14, GZF1, MECOM, MYO9B, KMT2B, DNM2, HNRNPUL2, CAMK2B, CNPY3, MCM4, NATD1, NFKBIL1,
CACTIN, DDX51, POLR2G, ELL, PGM5P2, SLC38A12, IL4I1, TRA2A, EIF2B4, HRAS

Set: NCI-H1437
